Organism: Homo sapiens
Source: Enrichr library PFOCR Pathways 2023
Set type: genes read from a pathway figure of a published paper
Resource: https://pfocr.wikipathways.org/

Genes (13):
- ABCG2 (ATP binding cassette subfamily G member 2 (JR blood group))
- BTK (Bruton tyrosine kinase)
- CYP2C19 (cytochrome P450 family 2 subfamily C member 19)
- ELANE (elastase, neutrophil expressed)
- F2 (coagulation factor II, thrombin)
- F3 (coagulation factor III, tissue factor)
- IL2 (interleukin 2)
- ITGAL (integrin subunit alpha L)
- LDLR (low density lipoprotein receptor)
- PLAT (plasminogen activator, tissue type)
- RARA (retinoic acid receptor alpha)
- SHBG (sex hormone binding globulin)
- THRB (thyroid hormone receptor beta)

Gene list: PMC7905242 F4
Study: PMC7905242
